microRNA family: miR-17-5p/20-5p/93-5p/106-5p/519-3p
Species: Homo sapiens
Database: TargetScan Human 7.2
Method: predicted from conserved seed matches in 3' UTRs; 8mer sites are usually the strongest, then 7mer-m8 and 7mer-A1

Predicted targets whose best site is 3comp (4):
CTDSPL, MARCHF4, OPCML, RBM24

Predicted targets whose best site is 7mer-a1 (122):
- C15orf61 (chromosome 15 open reading frame 61)
- SEPTIN7 (septin 7)
- UBE2QL1 (ubiquitin conjugating enzyme E2 QL1)
- SMURF1 (SMAD specific E3 ubiquitin protein ligase 1)
- PTBP1 (polypyrimidine tract binding protein 1)
- CDH24 (cadherin 24)
- GRIK1-AS2 (GRIK1 antisense RNA 2)
- FNBP4 (formin binding protein 4)
- SLC30A5 (solute carrier family 30 member 5)
- PRR12 (proline rich 12)
- NUBP1 (NUBP iron-sulfur cluster assembly factor 1, cytosolic)
- LRP12 (LDL receptor related protein 12)
- AP3D1 (adaptor related protein complex 3 subunit delta 1)
- DYRK2 (dual specificity tyrosine phosphorylation regulated kinase 2)
- LITAF (lipopolysaccharide induced TNF factor)
- BCL6 (BCL6 transcription repressor)
- GAREM1 (GRB2 associated regulator of MAPK1 subtype 1)
- PPARD (peroxisome proliferator activated receptor delta)
- IPMK (inositol polyphosphate multikinase)
- DSTYK (dual serine/threonine and tyrosine protein kinase)
- SLC71A1 (solute carrier family 71 member 1)
- ONECUT3 (one cut homeobox 3)
- C3orf38 (chromosome 3 open reading frame 38)
- MBD5 (methyl-CpG binding domain protein 5)
- TPPP (tubulin polymerization promoting protein)
- XIAP (X-linked inhibitor of apoptosis)
- FAM168A (family with sequence similarity 168 member A)
- KPNA4 (karyopherin subunit alpha 4)
- TROAP (trophinin associated protein)
- TRIOBP (TRIO and F-actin binding protein)
- EIF4E (eukaryotic translation initiation factor 4E)
- TRPC4 (transient receptor potential cation channel subfamily C member 4)
- KCNMB3 (potassium calcium-activated channel subfamily M regulatory beta subunit 3)
- DIP2C (DIP2 acetate--CoA ligase C (putative))
- RARB (retinoic acid receptor beta)
- PDS5A (PDS5 cohesin associated factor A)
- ADAMTS5 (ADAM metallopeptidase with thrombospondin type 1 motif 5)
- AKAP11 (A-kinase anchoring protein 11)
- C6orf62 (chromosome 6 open reading frame 62)
- SLC48A1 (solute carrier family 48 member 1)
- MIER3 (MIER family member 3)
- BMP2 (bone morphogenetic protein 2)
- MLLT6 (MLLT6, PHD finger containing)
- BRD4 (bromodomain containing 4)
- KCNRG (potassium channel regulator)
- RNF13 (ring finger protein 13)
- ACIN1 (apoptotic chromatin condensation inducer 1)
- RIMS2 (regulating synaptic membrane exocytosis 2)
- HIVEP3 (HIVEP zinc finger 3)
- UGDH (UDP-glucose 6-dehydrogenase)
- CYB561D1 (cytochrome b561 family member D1)
- GPR37L1 (G protein-coupled receptor 37 like 1)
- TCF21 (transcription factor 21)
- HS3ST3A1 (heparan sulfate-glucosamine 3-sulfotransferase 3A1)
- PPP2CA (protein phosphatase 2 catalytic subunit alpha)
- MBTPS1 (membrane bound transcription factor peptidase, site 1)
- C3orf70 (chromosome 3 open reading frame 70)
- REV3L (REV3 like, DNA directed polymerase zeta catalytic subunit)
- SLC39A9 (solute carrier family 39 member 9)
- FBXL3 (F-box and leucine rich repeat protein 3)
- NKX2-2 (NK2 homeobox 2)
- SYT7 (synaptotagmin 7)
- PRDM12 (PR/SET domain 12)
- SRI (sorcin)
- NBEAL1 (neurobeachin like 1)
- SHISA6 (shisa family member 6)
- VASP (vasodilator stimulated phosphoprotein)
- RBM15B (RNA binding motif protein 15B)
- CNNM2 (cyclin and CBS domain divalent metal cation transport mediator 2)
- PHAF1 (phagophore assembly factor 1)
- RNF4 (ring finger protein 4)
- CASP9 (caspase 9)
- MYLIP (myosin regulatory light chain interacting protein)
- OTUD3 (OTU deubiquitinase 3)
- MTSS2 (MTSS I-BAR domain containing 2)
- TRIM32 (tripartite motif containing 32)
- TSC22D2 (TSC22 domain family member 2)
- GMPR (guanosine monophosphate reductase)
- RAPGEF1 (Rap guanine nucleotide exchange factor 1)
- PLPPR5 (phospholipid phosphatase related 5)
- RPS6KA4 (ribosomal protein S6 kinase A4)
- MAGOHB (mago homolog B, exon junction complex subunit)
- RASSF3 (Ras association domain family member 3)
- NHS (NHS actin remodeling regulator)
- SLC36A1 (solute carrier family 36 member 1)
- CDH19 (cadherin 19)
- KIAA0232 (KIAA0232)
- ACVR1B (activin A receptor type 1B)
- LLPH (LLP homolog, long-term synaptic facilitation factor)
- NSD3 (nuclear receptor binding SET domain protein 3)
- MARCHF6 (membrane associated ring-CH-type finger 6)
- THRB (thyroid hormone receptor beta)
- ATP11A (ATPase phospholipid transporting 11A)
- BECN1 (beclin 1)
- CELF2 (CUGBP Elav-like family member 2)
- FSTL4 (follistatin like 4)
- GPR37 (G protein-coupled receptor 37)
- WNK1 (WNK lysine deficient protein kinase 1)
- NIBAN2 (niban apoptosis regulator 2)
- VTI1A (vesicle transport through interaction with t-SNAREs 1A)
- PTCHD1 (patched domain containing 1)
- BZW1 (basic leucine zipper and W2 domains 1)
- FGF12 (fibroblast growth factor 12)
- BTG1 (BTG anti-proliferation factor 1)
- GXYLT1 (glucoside xylosyltransferase 1)
- MYCL (MYCL proto-oncogene, bHLH transcription factor)
- MPDZ (multiple PDZ domain crumbs cell polarity complex component)
- IL6ST (interleukin 6 cytokine family signal transducer)
- DAB1 (DAB adaptor protein 1)
- SKIDA1 (SKI/DACH domain containing 1)
- APPL1 (adaptor protein, phosphotyrosine interacting with PH domain and leucine zipper 1)
- ACTR1A (actin related protein 1A)
- BTG2 (BTG anti-proliferation factor 2)
- RCOR1 (REST corepressor 1)
- LRATD2 (LRAT domain containing 2)
- ARSJ (arylsulfatase family member J)
- KLHL8 (kelch like family member 8)
- GRIN2B (glutamate ionotropic receptor NMDA type subunit 2B)
- LRRC40 (leucine rich repeat containing 40)
- FZD4 (frizzled class receptor 4)
- MED17 (mediator complex subunit 17)
- ZNF703 (zinc finger protein 703)

Predicted targets whose best site is 7mer-m8 (747):
ABI1, ABL2, ACBD5, ACSF2, ACSL4, ACVRL1, ADAMTSL2, ADIPOR2, ADRA1B, AFF1, AFF4, AFG1L, AGO1, AGO3, AHCTF1, AHRR, AJAP1, AJUBA, AKAP9, AKT3, AKTIP, ALX4, AMER2, ANKFY1, ANKIB1,
ANKRD12, ANKRD28, ANKRD50, APBB2, APP, ARAP2, ARHGAP1, ARHGAP12, ARHGAP31, ARHGAP42, ARHGEF11, ARHGEF28, ARHGEF3, ARHGEF7, ARID4A, ARID4B, ARL4A, ARL4C, ASF1A, ASXL2, ASXL3, ATAD2, ATE1, ATG2A, ATOH8,
ATP2B2, ATXN1, B3GALT2, B4GALT6, BAG2, BAHD1, BBX, BCL2L2, BHLHE41, BICD2, BICRAL, BID, BMP2K, BMPR2, BNC2, BNIP3L, BTBD7, C2orf69, CABLES1, CACUL1, CADM2, CAMK2N1, CAMTA2, CANT1, CAPN7,
CAPRIN1, CCDC25, CCND1, CCND2, CCNJ, CCNT2, CD226, CDCA3, CDCA7, CDK6, CDKN1A, CELSR2, CENPO, CEP170, CEP57, CFL2, CHAF1A, CHD2, CHD5, CHD9, CHIC1, CHST7, CIC, CIT, CLIP4,
CMPK1, CMTM4, CNN1, CNNM3, CNOT12, COL19A1, COL4A1, COX20, COX8C, CPEB3, CRAMP1, CREB1, CREBRF, CRIM1, CRIPT, CSF1, CSGALNACT1, CSNK1A1, CSNK1G1, CTDSPL2, CUL3, CXCL14, CYP26B1, DAB2, DAZAP2,
DCBLD2, DCUN1D3, DDX5, DEDD, DGKH, DGKQ, DIP2A, DMRTA2, DNAJB6, DNAJB9, DNAJC16, DNM2, DPF3, DPP3, DPYSL2, DUSP8, DYNC1LI2, DYRK1A, E2F1, E2F2, EEA1, EFNB1, EFNB2, EGFR, EIF2S1,
EIF4G2, EIF5A2, EIF5B, ELAVL2, ELK3, ELK4, ELOVL6, ENSG00000258465, ENSG00000259171, ENTPD4, EPAS1, EPGN, EPHA5, EPHB4, ERBB3, EREG, ERI1, ERMP1, ERO1B, ESR1, EXPH5, FAIM2, FAM117A, FAM131B, FAM177A1,
FAM199X, FAM216B, FAM3C, FASTK, FAT2, FBXO10, FBXO31, FBXO39, FBXO41, FBXW11, FCHO2, FEM1B, FGD1, FGF4, FGF5, FHIP2A, FHIP2B, FIGN, FITM2, FMNL3, FNBP1L, FNDC3A, FOXA1, FOXB1, FOXF1,
FOXL2, FOXQ1, FRK, FRMD4A, FRMD4B, FURIN, FXR1, FYN, GAB1, GAN, GATAD2B, GBF1, GCNT4, GDA, GGCX, GID4, GINS1, GJA1, GLIS3, GMCL1, GNA11, GNS, GOLGA1, GOSR1, GPC6,
GPD2, GPLD1, GPR137B, GPR157, GRHL2, HABP4, HAPSTR1, HAS2, HECA, HIF1A, HMBOX1, HMGA2, HMGB3, HP1BP3, HPS5, HS2ST1, HS3ST5, HYCC2, ICMT, IGSF10, IL17RD, IL1RAP, IL1RAPL1, IL25, INO80,
INO80D, INTS6, IP6K1, IPCEF1, IPO7, IPO9, IQSEC1, IRF1, IRF2BP2, ISM1, ITCH, ITFG1, ITGB6, JAK1, JAZF1, JCAD, JOSD1, KAT2B, KATNAL1, KCNS2, KDM6B, KIF1B, KIF26B, KIF3B, KIRREL1,
KLF10, KLF12, KLF3, KLF9, KLHL15, KLHL20, KMT2A, KMT2B, KMT2C, KMT5B, KPNA2, KPNA3, KPNA5, KRT81, LAMP1, LAMP5, LAMTOR1, LAPTM4A, LASP1, LCOR, LDLR, LDLRAD3, LHX6, LHX8, LHX9,
LIMK1, LIN52, LMO3, LPGAT1, LRIG1, LRP1B, LRRC55, LYSMD3, M6PR, MAK16, MALSU1, MAP3K1, MAP3K11, MAP3K12, MAP3K3, MAP3K8, MAP3K9, MAP7, MAPK1IP1L, MAPK4, MAPRE1, MARCHF1, MARK4, MAST3, MAT2B,
MBNL3, MCC, MCM3, MECP2, MED6, METAP1, MEX3D, MICAL3, MID1, MKRN1, MLLT1, MMP2, MORF4L1, MOSMO, MRTFB, MSL1, MSMO1, MTMR3, MTURN, MXD1, MXI1, MYCN, MYNN, MYO1D, MYO9A,
NAA30, NABP1, NAV2, NBEA, NBEAL2, NCEH1, NCKAP5, NDEL1, NEK10, NEK9, NETO2, NEURL1B, NEUROD2, NEUROG1, NEUROG2, NEUROG3, NFIB, NFIC, NHLH1, NHSL3, NKX3-2, NKX6-1, NOL4, NPAS2, NPAS3,
NPAT, NPM1, NR2C2, NR4A2, NR4A3, NRBP1, NRSN1, NSD2, NUFIP2, OCRL, OGA, ORAI1, OTUD1, OTUD4, PAF1, PAFAH1B2, PAK3, PAK5, PALLD, PANX2, PARD6B, PARP6, PCDHA1, PCDHA10, PCDHA11,
PCDHA12, PCDHA13, PCDHA2, PCDHA3, PCDHA4, PCDHA5, PCDHA6, PCDHA7, PCDHA8, PCDHA9, PCDHAC1, PCDHAC2, PCNP, PCYT1B, PDE3B, PDGFB, PDGFRA, PER1, PFKFB3, PFN2, PGBD5, PGP, PHC3, PHF1, PHIP,
PHLPP2, PHTF2, PIK3R1, PIKFYVE, PIP4K2A, PIP4K2C, PITPNA, PKIA, PKN2, PKNOX1, PLAG1, PLAGL2, PLCB1, PLEKHA7, PLEKHA8, PLEKHM1, PLEKHO2, POC1B-GALNT4, POFUT1, POLQ, PON2, POPDC1, POU6F1, POU6F2, PPARA,
PPARGC1B, PPM1A, PPP1R15B, PPP1R21, PPP2R2A, PPP6R1, PPP6R2, PPP6R3, PRDM6, PREX1, PRKACB, PRR14L, PRR16, PRRG4, PRRX1, PSD, PSEN1, PSMB5, PTEN, PTGFRN, PTPN21, PTPRD, PTPRJ, PXYLP1, QKI,
QTMAN, RAB10, RAB11FIP4, RAB12, RAB21, RAB22A, RAB30, RABEP1, RACGAP1, RAD23B, RAPGEF2, RAPGEF4, RAPGEF5, RAPGEFL1, RASGEF1A, RASSF2, RB1, RB1CC1, RBBP7, RBL1, RBM20, RBMS1, RBMS2, REEP3, RGL1,
RGS4, RGS9BP, RHO, RIMKLA, RND3, RNF145, RNF38, RNF6, ROCK2, RORA, RORB, RPA2, RPP14, RPS6KA1, RPS6KA2, RPS6KA3, RPS6KA6, RRAGD, RSBN1, RSRC2, RUBCN, RUNDC1, RUNX1, RYBP, S1PR1,
SACK1F, SALL1, SALL3, SAMD8, SAMTOR, SAR1B, SASH1, SATB1, SCAMP2, SCAMP5, SCD5, SCML2, SCN2A, SCN2B, SCRT2, SEMA4G, SEMA5A, SESN2, SESN3, SETD7, SFMBT1, SH3BP5, SHANK2, SHF, SHOC2,
SIK2, SIN3B, SINHCAF, SIPA1L3, SIRT7, SKI, SLC16A12, SLC1A2, SLC24A4, SLC25A36, SLC25A44, SLC25A51, SLC30A1, SLC30A3, SLC35F3, SLC38A1, SLC39A6, SLC40A1, SLC41A1, SLC45A4, SLC49A4, SLC4A4, SLC4A7, SLC6A9, SLC7A2,
SLC9A2, SLITRK3, SLK, SMAD5, SMAD6, SMAD7, SMIM14, SMOC1, SMOC2, SMTNL2, SNTB2, SNX12, SNX21, SNX9, SOBP, SOCS6, SOCS7, SORL1, SOS1, SOX4, SP8, SP9, SPOPL, SPRED1, SPRY4,
SPTY2D1, SRGAP1, SRGAP3, SRSF12, SS18L1, SSH1, SSX2IP, ST3GAL1, ST8SIA3, STAT3, STK11IP, STX6, STXBP5, STYX, SUCO, SULF1, SUMF1, SV2B, SYAP1, SYNE1, SYNE2, SYNM, TACC1, TAFA1, TAGAP,
TAL1, TAOK1, TBC1D15, TBC1D2, TBC1D8B, TBC1D9, TBCEL, TBL1X, TBX3, TCF4, TENM1, TET1, TET2, TET3, TGFB1I1, TGOLN2, THBS2, THRA, TIAM1, TIMM17A, TIMP2, TIPARP, TLE4, TLR4, TMCC1,
TMEM100, TMEM123, TMEM131L, TMEM168, TMEM231, TMEM50B, TMUB2, TNFAIP1, TNFSF11, TNRC6A, TNRC6C, TNS1, TOPORS, TP53INP1, TP53INP2, TRIM37, TRIM44, TRIM66, TRIM71, TRIM8, TRPS1, TSG101, TSHZ3, TSKU, TSPAN9,
TTC7A, TTC9, TVP23B, TWF1, TWIST1, TXLNA, UBASH3A, UBASH3B, UBC, UBE2Q2, UBE2W, UBFD1, UBN2, UBR5, UBXN2A, UHMK1, UNK, UNKL, UPF3A, URGCP, USP28, USP3, USP31, USP37, USP53,
UTP25, UTS2B, UXS1, VAV2, VEGFA, VLDLR, VPS26A, VWA7, WAC, WDFY3, WDR82, WEE1, WIPF2, WNT9B, WWC2, XKR4, XRRA1, YES1, YPEL1, YPEL2, YPEL4, YTHDF3, ZBTB14, ZBTB41, ZBTB43,
ZBTB44, ZBTB6, ZBTB7A, ZC3H12C, ZC3H7B, ZDHHC9, ZFP3, ZHX2, ZNF202, ZNF217, ZNF236, ZNF362, ZNF367, ZNF385A, ZNF532, ZNF618, ZNF652, ZNF697, ZNF70, ZNF704, ZNF74, ZRANB1

Predicted targets whose best site is 8mer (512):
DDIAS, PTHLH, NAPEPLD, HEG1, FICD, ARL5A, NIBAN1, TBC1D10C, PPP1R3G, CCNG2, STEEP1, ELOA, CNGB3, CCDC144A, EIF4H, SENP5, NANOS1, BAMBI, CERCAM, CRTC3, ARMC8, RSRP1, GNB5, PXK, WDFY2,
FOXK2, AHNAK, SLC29A2, SLC16A9, CDC37L1, LAMA3, ZDHHC1, ITPRIPL2, ARHGAP26, GPR137C, RNF217, ADAR, FRRS1L, TANC1, OSR1, ANO6, PPP6C, HOXB13, EZH1, DERL2, SLC67A2, KLF11, ARHGEF18, MIDN, EPHA7,
ZFYVE16, TMED8, RRM2, ZXDA, STRBP, ZNF597, TMEM132B, TPRG1L, LUZP1, FBXO28, ITGB8, ATL3, BRMS1L, MIMS1, SLC5A3, LIMA1, SGTB, DENND11, IGF2BP1, CREB5, LRP8, GDF11, CXCL8, UNC80, HSPA8,
NKIRAS1, PCMTD1, AAK1, MOSPD2, PEX5L, FRS2, ORMDL3, CRYBG3, TAOK3, VPS13C, ABCG4, ARHGEF10, PTGR3, MKNK2, KDM2A, SIK1, ZNF800, ZNFX1, TP73, BCL2L11, DYNLT5, SLITRK2, NPLOC4, CCDC71L, EGR2,
TNKS2, FAM13A, MKLN1, LIF, ZNF805, MBD2, SLC16A6, BICC1, SLC6A5, ACAP2, SEMA7A, FLT1, SEPTIN2, NCOA3, PPP3R1, PHF6, CYBRD1, NBL1, DOCK4, PURA, RUNX3, RPS6KA5, SLC2A8, LYST, SRCIN1,
WASF3, ZNF280B, CNOT7, PBX3, PAFAH1B1, COX7A2L, HTR2A, CBX8, STARD4, NEDD4L, CCL1, IKZF4, VASH2, RAB8B, NRIP3, HCN4, MTERF4, ST6GALNAC6, SDC2, F3, PRRG1, TRPM3, RNF150, USP47, DSG4,
SNTG1, SIRPA, ABHD5, TRIP11, KCNJ10, AK4, RASL11B, TIMM8B, MINK1, TRIP10, MCL1, WFS1, STK11, RAPH1, ZFYVE9, TUSC2, ULK1, ZBTB18, KCNB1, ETV1, TRIM3, CEP120, TMEM25, ANKRD13C, TOLLIP,
CCDC50, FRMD6, ATP1A2, TBC1D20, RAB11FIP1, PDE1B, AGFG2, TMEM200C, VSX1, UCP3, FYCO1, DORIP1, NUP35, CSRNP3, MFN1, CAPRIN2, SERTAD2, CMKLR1, ANKRD9, FJX1, GPR63, ACER2, CLOCK, SLC33A1, CNOT6L,
STRIP2, C2CD2, JPT1, ALG3, RAB11FIP5, PDCD1LG2, ITPKB, BCL11B, MTF1, SKOR1, REPS2, SERP1, G3BP1, NTN1, RGMA, CHRM2, GABBR2, TTC39C, LDLRAP1, PKD1, STK17B, CMTR2, DDHD1, SCN1A, UBE2B,
FOXJ3, TANC2, RLIM, FAF2, E2F3, FOXJ2, CLUH, IQSEC2, POLR3G, TRAPPC10, SLC11A1, PLCXD3, ANKH, CDC23, PTPN3, MCF2L, FGD4, CALD1, ST8SIA2, MAPRE3, FBXO21, PDK3, TMEM167A, ENTREP2, GUCY1A1,
CEP97, TSR1, ZBTB37, SLC22A23, DPYSL5, MFN2, DENND10, EFCAB14, RAB5B, OSTM1, PAFAH2, VANGL1, L3MBTL3, TAOK2, SH3PXD2A, TMEM245, ATXN1L, GALNT10, SNX8, TTPAL, PLXNA1, FIBIN, ZFP91, TENT5C, SH2D5,
NIN, SYNCRIP, COL4A3, EXT1, PLS1, ARL1, ZBTB33, U2SURP, ZBTB47, ABHD2, CERS6, FAM117B, PURB, UEVLD, NTN4, DNAJC27, PEAK1, BTG3, RETREG2, MICOS10-NBL1, RORC, FEM1C, FNDC3B, USP46, RNF128,
COQ2, CD274, PGM2L1, SNX16, ATG2B, SUSD6, ATOH1, RUFY2, RGS17, XRN1, CCSER2, PANK3, USP24, TRIM36, EMSY, OSBPL5, NACC2, MIER2, DUSP2, PRDM10, PLXDC2, PFKP, RASD1, ANKRD17, FAT4,
HDAC4, GIGYF1, USP6, MFAP3L, TMEM64, TRPV6, ADGRD1, KLHL2, GPR6, RNF2, APCDD1, FAM13C, TADA2B, HOOK3, ZNF148, PKD2, NHLRC3, CROT, HOXD11, PPP4R1L, QNG1, REST, LZIC, KIAA0513, PTPN4,
TMBIM6, ARHGAP35, DRD1, ITGA4, ZNF827, CENPQ, TGFBR2, RASA2, PIGH, DNAJC15, ANKRD52, SRPK2, HBP1, TCF7L1, ATXN7L1, AP2B1, CD69, LRRC20, TMX3, HLF, RASGRF2, USP32, SLC46A3, DNAL1, CRY2,
ZFPM2, URI1, ST6GALNAC3, FAM222B, PPP1R3B, HAUS8, PRR15, LHX4, FBXL5, VPS13A, ZBTB21, OXR1, ABCA1, WDR37, MARCHF8, SLAIN2, CDC40, ZBTB20, ZBTB9, BTBD10, KCNK10, CEP128, ZNF2, CAPN15, RHOC,
EDA2R, SLC24A2, BRWD1, TXNIP, MASTL, AEN, SEMA4B, E2F5, TMEM127, GIT2, ISM2, BNIP2, FBXO48, MYT1L, ZBTB8A, FAM219B, HECTD2, ADAM9, LYPD6, GAD2, KLHL28, SLC25A27, FRZB, PDPR, SACS,
FGD5, MAP3K2, ERC1, ZSCAN25, ZBTB4, CABCOCO1, SLC2A4, NFAT5, DNAJC28, ATG14, ZDHHC8, DENND5B, TBC1D17, PTPDC1, SLC17A7, EGLN1, TNRC6B, ATG7, CAMK2N2, MYO5B, FSD1L, MED12L, RETREG3, EPHA4, STK38,
EGLN3, DLGAP2, MAPK1, RAP2C, RGMB, CORO2B, HOXA2, UBE2J1, TRAPPC14, TMTC1, SFXN5, MMP24, ENPP5, RBL2, KIF5A, MAP3K5, SYTL4, NAGK, ZFYVE26, UBE3C, FAT3, DOK6, GINM1, SLC30A7, CC2D1A,
USF3, PLSCR4, IRF9, CRK, SMAD1, PDLIM5, PLEKHA3, KIF23, PURG, SQSTM1, LRCH1, TNFRSF21, WNK3, ZFAND4, KIAA1671, C6orf120, ZNF512B, OSM, EEIG1, YOD1, SAMD12, ANKRD29, BCR, CYP2U1, CTSA,
NCOR1, PTGDR, SOWAHC, AKAP13, TGFBRAP1, ANKRD33B, NTNG1, KLHL36, STC1, ATG16L1, ZNF25, FZD3
